ZNF425 (zinc finger protein 425)
Homo sapiens, ChEA3 tissue library, cervix

Content: genes co-expressed with the factor in samples of this tissue

Co-expressed genes (300):
TNFRSF17, AC008753.3, RP11-1072N2.2, RPS4XP14, FMO1, ZIK1, CABP1, SRRM1P3, RPS15AP25, DLEU7, RP11-259F16.3, ASPHD2, RPL7AP60, VENTXP4, RP11-254G11.1, SCTR, AC010677.5, ZNF441, SCG5, F2RL2, RP5-988G15.1, L3MBTL4, RP11-452K12.6, RP11-805L22.2, HSPD1P1,
RP11-288E14.2, RP11-465N4.2, FAXC, CYP8B1, SLC5A12, GOLGA6L4, TCHP, RPL6P29, AC092798.2, RPS4XP11, ZMYND15, RPL19P21, RP11-624L12.1, BTN2A3P, PPIAL4F, RPL35P3, RPL21P10, TEFM, HLA-DRB5, THYN1, RP11-92K2.2, HVCN1, CARM1LP, TPM3P7, FLJ42102,
RP11-1217F2.1, RP11-146N23.1, ST3GAL5, AC074117.13, CTD-3105H18.14, LIN7A, RPL3P3, YWHAZP5, ZNF90P1, RP11-382N13.1, RPL21P120, KRT18P59, RP11-157L10.1, RPL21P129, RPS24P6, ADGRE1, UBE3D, RPS6P16, RP11-389O22.4, CD300LD, AP000568.2, RP11-1099M24.8, RP11-668G10.2, HLA-DQB1, AC005262.4,
TRIM63, RPL36AP26, ADAM3A, RP11-697N18.1, MTCO3P21, RPL21P5, RPL34P31, MYL6P1, ERMN, ERICH1, SLC7A13, RPL21P133, RP11-629B11.4, RP11-333A23.2, CTD-2370N5.3, RP11-32B5.1, RP11-395C3.1, RP13-383K5.4, RP11-478H16.1, RPS3AP35, ZNF723, RP11-235D19.2, AC093166.1, SLC67A1-AS, RP11-757G14.3,
CCDC62, ARPC3P2, RP11-478B9.2, RP1-228H13.2, TERF1P1, RP11-696L21.2, TERF1P3, RPS23P3, TERF1P4, CTD-2651B20.2, RP11-147K6.1, AC013429.4, RPL35AP19, UBE3AP2, HRH4, RP11-781E19.1, NRBF2P1, AP000641.1, RP11-310A13.2, RP11-288G3.3, RP11-112N19.1, UBA52P3, RP11-297B17.2, RP11-864J10.2, RPL21P12,
HMGB1P29, CHORDC2P, RPS17P13, RP11-51L5.2, RPL13P2, RP11-701I24.1, RPLP1P13, TLX1, HNRNPCP8, TRAV27, RP1-313L4.4, AP000343.1, RP11-543B16.1, RPL35AP26, RPL17P25, FAM120A2P, NACA2, YWHAZP2, RP11-7G12.1, RPL19P20, RP11-366M4.1, RPS3AP4, ZNF534, GABRA1, CENPCP1,
ZNF613, ZNF728, NDUFB5P1, RPL5P5, RPL7P12, HMGB2P1, RP11-722G7.1, RPL21P17, RNF111, RPS8P10, AC093107.7, RPL5P1, ASB15, CDC40, RPL10L, TRGV8, RP11-69M1.3, RPL8P2, ZNF117, RP5-961K14.2, RPS15AP1, RP5-1107A17.2, RP11-1109M24.13, RP11-983G14.3, RHOXF2,
GPR26, RP1-89D4.1, RP11-311P8.2, NPM1P30, CYTL1, MTATP8P1, TTPA, FRG2B, RNF34, RP11-729L2.2, NPM1P12, OPRM1, RPL7AP58, APOC4-APOC2, RP11-80I15.1, NPM1P21, SNX29P1, CEP63, TERF1, CTD-2510F5.6, PON1, HSPD1P5, OOEP, RPL37P23, TREX2,
ZNF559-ZNF177, RPL34P6, STMND1, ETFRF1, SLC26A8, APH1B, AP1B1P1, C16orf86, HMGN2P6, AC005534.6, ZHX1-C8orf76, THUMPD2, AC007969.5, AC009413.2, RPS4XP1, RP11-524O24.2, RP11-264F23.1, FES, FTOP1, RPL12P29, AC007365.4, UBE2QL1, RPL6P25, RPL12P16, ZDHHC22,
RP11-841C19.1, RP11-325P15.2, TIMM8B, COX20P1, WNK3, IBSP, RNASE1, UQCRBP1, HMGB1P41, KRABD1, RP11-62E14.2, AIRE, CTA-440B3.1, PLA2G5, CFAP68, SULT6B1, EEF1B2P1, CLEC4F, RP11-1036F1.1, CBLN2, RNF25, RPL23AP63, RPL17P41, NLRC4, RPL32P31,
NIFKP2, PCMTD1P2, RPS15AP24, HMGB1P9, CTD-3066C23.1, RPL10AP5, RP11-1060J15.5, RP11-348M3.2, RPS6P2, OR2C1, RPL23AP22, RPS15AP17, LOXHD1, ARF4P1, FABP5P11, RP11-63E16.1, ZNF209P, FTLP5, AC005019.2, RPL12P27, H3P12, RP11-213G2.5, RP11-296O14.1, ACTR3P2, MYL6P5,
RPL12P26, CTD-2192J16.20, PHAF1, UPK3A, FO538757.2, AC007899.3, RP11-5P22.1, RP11-94D20.1, RPS11P7, AC073264.10, RP11-665C16.1, RP11-110J1.2, EIF2S2P2, RPL21P123, CTD-2410N18.1, RPS26P3, RP3-340H11.2, DEGS2, CFHR1, RPL15P20, TNNI1, RPS3AP24, RP11-134F2.7, RP11-353H3.1, UQCRFS1P2
